# alprostadil

Organism: Homo sapiens
Source: DrugCentral

Targets (10):
- CATSPER3 (cation channel sperm associated 3): activator; pEC50 6.3; ion channel
- CATSPER1 (cation channel sperm associated 1): activator; pEC50 6.3; ion channel
- CATSPER2 (cation channel sperm associated 2): activator; pEC50 6.3; ion channel
- PTGER4 (prostaglandin E receptor 4): agonist; pEC50 8.8; gpcr
- PTGIR (prostaglandin I2 receptor): pEC50 7.5; gpcr
- PTGER2 (prostaglandin E receptor 2): agonist; mechanism of action; pEC50 8; gpcr
- PTGER3 (prostaglandin E receptor 3): agonist; pEC50 9; gpcr
- PTGER1 (prostaglandin E receptor 1): agonist; mechanism of action; pEC50 6.8; gpcr
- CATSPER4 (cation channel sperm associated 4): activator; pEC50 6.3; ion channel
- PTGDR (prostaglandin D2 receptor): pEC50 7.3; gpcr
